# Thymic epithelial tumor

Organism: Homo sapiens
Source: Enrichr library Rare Diseases AutoRIF Gene Lists
Set type: genes associated with a disease
Resource: https://amp.pharm.mssm.edu/geneshot/

Genes (137):
- LMO2 (LIM domain only 2)
- NODAL (nodal growth differentiation factor)
- XPO1 (exportin 1)
- CD69 (CD69 molecule)
- ATM (ATM serine/threonine kinase)
- ERBB2 (erb-b2 receptor tyrosine kinase 2)
- VEGFD (vascular endothelial growth factor D)
- PEG10 (paternally expressed 10)
- PDCD1 (programmed cell death 1)
- EGFR (epidermal growth factor receptor)
- CASP9 (caspase 9)
- VEGFC (vascular endothelial growth factor C)
- CTBS (chitobiase)
- BRAF (B-Raf proto-oncogene, serine/threonine kinase)
- ERCC1 (ERCC excision repair 1, endonuclease non-catalytic subunit)
- HIF1A (hypoxia inducible factor 1 subunit alpha)
- PIK3CA (phosphatidylinositol-4,5-bisphosphate 3-kinase catalytic subunit alpha)
- CHIA (chitinase acidic)
- REN (renin)
- SETD2 (SET domain containing 2, histone lysine methyltransferase)
- MAP7 (microtubule associated protein 7)
- CD163 (CD163 molecule)
- KRT10 (keratin 10)
- AIRE (autoimmune regulator)
- TUBB3 (tubulin beta 3 class III)
- CD34 (CD34 molecule)
- PPARG (peroxisome proliferator activated receptor gamma)
- ROS1 (ROS proto-oncogene 1, receptor tyrosine kinase)
- MCM4 (minichromosome maintenance complex component 4)
- HK1 (hexokinase 1)
- CD40 (CD40 molecule)
- TGFB2 (transforming growth factor beta 2)
- POR (cytochrome p450 oxidoreductase)
- CYLD (CYLD lysine 63 deubiquitinase)
- SNTB1 (syntrophin beta 1)
- TP53 (tumor protein p53)
- FAT1 (FAT atypical cadherin 1)
- PBRM1 (polybromo 1)
- VIP (vasoactive intestinal peptide)
- SLC2A1 (solute carrier family 2 member 1)
- CLDN4 (claudin 4)
- ALK (ALK receptor tyrosine kinase)
- CEACAM5 (CEA cell adhesion molecule 5)
- PIK3CG (phosphatidylinositol-4,5-bisphosphate 3-kinase catalytic subunit gamma)
- HRAS (HRas proto-oncogene, GTPase)
- CDC42 (cell division cycle 42)
- SMAD4 (SMAD family member 4)
- CDX2 (caudal type homeobox 2)
- CD1A (CD1a molecule)
- MUC1 (mucin 1, cell surface associated)
- FOXC1 (forkhead box C1)
- DNMT3A (DNA methyltransferase 3 alpha)
- FGFR3 (fibroblast growth factor receptor 3)
- STK11 (serine/threonine kinase 11)
- BRD4 (bromodomain containing 4)
- MCL1 (MCL1 apoptosis regulator, BCL2 family member)
- HAVCR2 (hepatitis A virus cellular receptor 2)
- SMARCA4 (SWI/SNF related BAF chromatin remodeling complex subunit ATPase 4)
- PRSS16 (serine protease 16)
- TEC (tec protein tyrosine kinase)
- HP (haptoglobin)
- BRCA2 (BRCA2 DNA repair associated)
- BCL2 (BCL2 apoptosis regulator)
- CDK4 (cyclin dependent kinase 4)
- GPI (glucose-6-phosphate isomerase)
- CD5 (CD5 molecule)
- TET2 (tet methylcytosine dioxygenase 2)
- PDGFRB (platelet derived growth factor receptor beta)
- DNMT1 (DNA methyltransferase 1)
- MAL (mal, T cell differentiation protein (MAL blood group))
- MYC (MYC proto-oncogene, bHLH transcription factor)
- PIK3R2 (phosphoinositide-3-kinase regulatory subunit 2)
- FLT4 (fms related receptor tyrosine kinase 4)
- GTF2I (general transcription factor IIi)
- CDKN2A (cyclin dependent kinase inhibitor 2A)
- TTN (titin)
- KIT (KIT proto-oncogene, receptor tyrosine kinase)
- TPR (translocated promoter region, nuclear basket protein)
- BAP1 (BRCA1 associated deubiquitinase 1)
- NDRG1 (N-myc downstream regulated 1)
- VEGFA (vascular endothelial growth factor A)
- WT1 (WT1 transcription factor)
- TNFRSF18 (TNF receptor superfamily member 18)
- PTS (6-pyruvoyltetrahydropterin synthase)
- CD99 (CD99 molecule (Xg blood group))
- OSCAR (osteoclast associated Ig-like receptor)
- KDR (kinase insert domain receptor)
- TG (thyroglobulin)
- ABCE1 (ATP binding cassette subfamily E member 1)
- CD19 (CD19 molecule)
- PIK3R4 (phosphoinositide-3-kinase regulatory subunit 4)
- TTF1 (transcription termination factor 1)
- LEPR (leptin receptor)
- CD79A (CD79a molecule)
- BRCA1 (BRCA1 DNA repair associated)
- CD44 (CD44 molecule (IN blood group))
- PBX1 (PBX homeobox 1)
- BCR (BCR activator of RhoGEF and GTPase)
- ERBB4 (erb-b2 receptor tyrosine kinase 4)
- RNASEL (ribonuclease L)
- MKI67 (marker of proliferation Ki-67)
- CRP (C-reactive protein)
- INHA (inhibin subunit alpha)
- BAD (BCL2 associated agonist of cell death)
- CD4 (CD4 molecule)
- RHO (rhodopsin)
- IGF1R (insulin like growth factor 1 receptor)
- KRAS (KRas proto-oncogene, GTPase)
- BMP6 (bone morphogenetic protein 6)
- NKX2-1 (NK2 homeobox 1)
- BCL2L1 (BCL2 like 1)
- MTOR (mechanistic target of rapamycin kinase)
- CD68 (CD68 molecule)
- PGR (progesterone receptor)
- KRT20 (keratin 20)
- ICOS (inducible T cell costimulator)
- NRAS (NRAS proto-oncogene, GTPase)
- BRD3 (bromodomain containing 3)
- HLA-DQA1 (major histocompatibility complex, class II, DQ alpha 1)
- CD274 (CD274 molecule)
- STAT3 (signal transducer and activator of transcription 3)
- PSMB11 (proteasome subunit beta 11)
- HMGB1 (high mobility group box 1)
- CHD1L (chromodomain helicase DNA binding protein 1 like)
- SMARCB1 (SWI/SNF related BAF chromatin remodeling complex subunit B1)
- MGMT (O-6-methylguanine-DNA methyltransferase)
- MVD (mevalonate diphosphate decarboxylase)
- ASXL1 (ASXL transcriptional regulator 1)
- ARC (activity regulated cytoskeleton associated protein)
- TNFSF15 (TNF superfamily member 15)
- NOTCH1 (notch receptor 1)
- MAG (myelin associated glycoprotein)
- PDGFRA (platelet derived growth factor receptor alpha)
- PTEN (phosphatase and tensin homolog)
- CD24 (CD24 molecule)
- CD2 (CD2 molecule)
- BCL2L2 (BCL2 like 2)
